GO term: trehalose catabolic process
Species: Caenorhabditis elegans
Database: Gene Ontology annotations
Description: The chemical reactions and pathways resulting in the breakdown of trehalose, a disaccharide that consists of two molecules of glucose and is isomeric with sucrose.
Identifier: GO:0005993
Synonyms: mycose catabolic process; mycose catabolism; mykose catabolic process; mykose catabolism; trehalose breakdown; trehalose catabolism
Parent terms: is a trehalose metabolic process; is a disaccharide catabolic process
Aspect: biological process
Evidence codes: IBA biological aspect of ancestor

Genes annotated directly: involved in, IBA (5):
- tre-2 (Trehalase)
- tre-5 (Trehalase)
- tre-3 (Trehalase)
- tre-1 (Trehalase)
- tre-4 (Trehalase)
